Organism: Rattus norvegicus
Source: Rat Genome Database disease ontology annotations
Evidence codes: ISO sequence orthology

Genes annotated directly (1):
- Grin2b (glutamate ionotropic receptor NMDA type subunit 2B): ISO from OMIM; ISO from ClinVar PMID:17576681

Disease: autosomal dominant intellectual developmental disorder 6
An autosomal dominant intellectual developmental disorder that has material basis in an autosomal dominant mutation of the GRIN2B gene on chromosome 12p13.1.
Identifier: DOID:0070036
Synonyms: autosomal dominant intellectual developmental disorder 6, with or without seizures; autosomal dominant mental retardation 6; autosomal dominant mental retardation 6, with or without seizures; autosomal dominant non-syndromic intellectual disability 6; INTELLECTUAL DISABILITY, AUTOSOMAL DOMINANT 6; MRD6
Parent terms: is a autosomal dominant intellectual developmental disorder; is a visual epilepsy
